Gene set: abnormality of the liver
Species: Homo sapiens
Database: Harmonizome dataset HPO Gene-Disease Associations
Description: An abnormality of the liver. (Human Phenotype Ontology, HP_0001392)
Link: http://compbio.charite.de/hpoweb/showterm?id=HP:0001392
Set type: phenotype
Association: gene-phenotype associations by mapping disease genes to disease phenotypes
Measurement: association by data aggregation

Genes (657):
A2ML1 ABCA1 ABCB11 ABCB4 ABCC2 ABCD3 ABCG5 ABCG8 ABHD5 ACAD9 ACADM ACADVL ACOX1 ACVRL1 ADA ADA2 ADAMTS13 ADAMTSL2 ADK AGA AGGF1 AGL AGPAT2 AIRE AKR1D1
AKT2 ALAS2 ALDH7A1 ALDOA ALDOB ALG1 ALG13 ALG6 ALG8 ALG9 ALMS1 AMACR ANK1 ANKS6 AP1S1 AP3B1 APC APOA1 APOC2 APOE ARHGAP31 ARL6 ARSA ARSB ARVCF
ASAH1 ASL ASS1 ATM ATP7A ATP7B ATP8B1 ATPAF2 AUH AXIN1 B3GLCT B9D1 B9D2 BAZ1B BBIP1 BBS1 BBS10 BBS12 BBS2 BBS4 BBS5 BBS7 BBS9 BCL11A BCS1L
BLNK BLVRA BMPR1A BOLA3 BPGM BRAF BRCA2 BRIP1 BSCL2 BTD BTK C1S CA2 CARD11 CARD9 CASP10 CASP8 CASR CAV1 CAVIN1 CBS CC2D2A CD19 CD27 CD40LG
CD79A CD79B CD81 CD96 CDAN1 CDIN1 CDKN1C CEP164 CEP290 CEP83 CFTR CHD7 CIDEC CIITA CLCN7 CLDN1 CLEC7A CLIP2 COA5 COG4 COG6 COG8 COMT COQ2 COX10
COX14 COX15 COX20 COX4I2 COX6B1 CPOX CPT1A CPT2 CR2 CSF3R CTC1 CTNNB1 CTNS CTSA CTSC CTSK CYBA CYBB CYC1 CYP19A1 CYP27A1 CYP7B1 DCLRE1C DCTN4 DDOST
DGUOK DHCR7 DHFR DIS3L2 DKC1 DLD DMPK DNAJC19 DNASE1L3 DOCK6 DOLK DPAGT1 DPM1 DPM3 DUOX2 DUOXA2 DYNC2H1 DYNC2I1 DYNC2I2 EARS2 EIF2AK3 ELN ENG EOGT EPCAM
EPM2A ERCC4 ERCC6 ERCC8 ESCO2 ETFA ETFB ETFDH EWSR1 F5 FADD FAH FAM111A FAN1 FANCA FANCB FANCC FANCD2 FANCE FANCF FANCG FANCI FANCL FANCM FAS
FASLG FASTKD2 FBN1 FBP1 FBXL4 FECH FERMT3 FGA FGFR2 FH FOS FOXE1 FOXF1 FOXRED1 FUCA1 G6PC1 G6PC3 G6PD GAA GABRD GALE GALK1 GALNS GALT GATA2
GATA6 GBA1 GBE1 GCDH GDF2 GFM1 GLB1 GLIS3 GNAS GNE GNMT GNPTAB GNS GP1BB GPC3 GPC4 GPD1 GPI GTF2I GTF2IRD1 GUCY2D GUSB H19 HADH HADHA
HADHB HAMP HBA1 HBA2 HBB HBG1 HBG2 HESX1 HEXB HFE HGSNAT HIRA HJV HK1 HLA-B HMBS HMGCL HMOX1 HNF1A HNF1B HOXD13 HPD HPGD HSD17B4 HSD3B7
ICOS IDS IDUA IFIH1 IFT122 IFT140 IFT172 IFT27 IFT43 IFT80 IGF2R IGHM IGHV4-34 IGLL1 IL17F IL17RA IL1RN IL21R IL2RA IL2RG IL6 IL7R INPP5E INPPL1 INSR
INVS IQCB1 ITCH ITK IYD JAG1 JAK2 JAM3 KAT6B KCNAB2 KCNQ1OT1 KIT KLF1 KRAS KRIT1 KRT16 KRT17 KRT18 KRT6A KRT6B KRT8 LBR LCAT LETM1 LHX1
LHX3 LHX4 LIG4 LIMK1 LIPA LIPE LMNA LMNB2 LPIN2 LPL LRBA LRP5 LRPPRC LRRC8A LRRFIP2 LYRM4 LYST LYZ LZTFL1 MAN2B1 MCCC1 MCM4 MECP2 MEFV MET
MIF MKKS MKS1 MLH1 MLH3 MMAA MMAB MMUT MOGS MPC1 MPI MPL MPV17 MRPL3 MRPL44 MRPS16 MS4A1 MSH2 MSH6 MT-CO1 MT-CO2 MT-CO3 MT-ND1 MT-ND4 MT-ND5
MT-ND6 MT-TF MT-TH MT-TL1 MT-TQ MT-TS1 MT-TS2 MT-TW MTM1 MVK MYD88 NAGA NAGLU NCF1 NCF2 NCF4 NDUFA1 NDUFA10 NDUFA11 NDUFA12 NDUFA2 NDUFA9 NDUFAF1 NDUFAF2 NDUFAF3
NDUFAF4 NDUFAF5 NDUFAF6 NDUFB3 NDUFB9 NDUFS1 NDUFS2 NDUFS3 NDUFS4 NDUFS6 NDUFS7 NDUFS8 NDUFV1 NDUFV2 NEK1 NEK8 NELFA NEU1 NFKB2 NGLY1 NHLRC1 NHP2 NKX2-1 NKX2-5 NLRP3
NOD2 NOP10 NOTCH1 NOTCH2 NPC1 NPC2 NPHP1 NPHP3 NPHP4 NRAS NSD1 NSD2 NUBPL OCLN OFD1 OTC PALB2 PAX8 PC PCCA PCCB PCK1 PCK2 PDGFB PDGFRA
PDGFRB PDGFRL PEPD PET100 PEX1 PEX10 PEX11B PEX12 PEX13 PEX14 PEX16 PEX19 PEX2 PEX26 PEX3 PEX5 PEX6 PFKM PGM1 PHKA2 PHKB PHKG2 PIEZO1 PIGA PIGM
PIK3CA PIK3R1 PKD1 PKHD1 PKLR PLIN1 PMM2 PMS1 PMS2 PNPLA2 POLD1 POLG POLG2 POMC PORCN POU1F1 POU6F2 PPARG PPP1R3A PRDM16 PRF1 PRKCD PRKCSH PROP1 PSAP
PSMB8 PTPN11 PTPN22 PTPN3 PTPRC PYGL RAB27A RAD51C RAF1 RAG1 RAG2 RBCK1 RBM8A RBPJ RECQL4 RFC2 RFT1 RFX5 RFX6 RFXANK RFXAP RHAG RHBDF2 RIT1 RMND1
RMRP RNASEH2A RNASEH2C RNU4ATAC RPGRIP1 RPGRIP1L RTEL1 SBDS SC5D SCARB2 SDCCAG8 SDHA SDHB SDHC SEC23B SEC63 SERPINA1 SETBP1 SFTPA2 SGSH SH2D1A SKI SKIC2 SKIC3 SLC11A2
SLC17A5 SLC20A2 SLC22A5 SLC25A1 SLC25A13 SLC25A15 SLC25A19 SLC25A20 SLC26A4 SLC29A3 SLC30A10 SLC37A4 SLC39A4 SLC40A1 SLC4A1 SLC5A5 SLC7A7 SLCO1B1 SLCO1B3 SLCO2A1 SLX4 SMAD4 SMPD1 SNX10 SOS1
SOX10 SP110 SPTB SRD5A3 STAT1 STEAP3 STK11 STT3B STX11 STX1A STXBP2 SUMF1 SURF1 TACO1 TALDO1 TARS2 TBL2 TBX1 TCF3 TCIRG1 TCTN2 TERC TERT TET2 TF
TFR2 TG TGFB1 TGFBR2 THRA THRB TINF2 TJP2 TMEM165 TMEM216 TMEM231 TMEM67 TMEM70 TNFRSF13B TNFRSF13C TNFRSF1A TNFSF11 TNFSF12 TP53 TPI1 TPO TRAF3IP2 TREX1 TRHR TRIM32
TRIM37 TRMU TSC1 TSC2 TSFM TSHB TSHR TTC21B TTC8 TUFM TWNK UBR1 UFD1 UGT1A1 UNC13D UROD UROS USB1 UTP4 VHL VIPAS39 VPS13A VPS33B VPS45 WDPCP
WDR19 WDR35 WRAP53 WT1 XIAP YARS2 ZAP70
